GO term: regulation of actin polymerization or depolymerization
Species: Pseudomonas aeruginosa PAO1
Database: Gene Ontology annotations
Description: Any process that modulates the frequency, rate or extent of the assembly or disassembly of actin filaments by the addition or removal of actin monomers from a filament.
Identifier: GO:0008064
Parent terms: is a regulation of actin filament length; is a regulation of actin filament organization
Regulates: regulates actin polymerization or depolymerization
Aspect: biological process
Evidence codes: IBA biological aspect of ancestor

Genes annotated directly (1):
- PA4863 (hypothetical protein): involved in, IBA
